microRNA set: GO0030334 regulation of cell migration
Species: Homo sapiens
Database: miEAA, miRWalk GO mature

microRNAs (91):
- hsa-let-7a-5p
- hsa-let-7b-5p
- hsa-let-7e-5p
- hsa-let-7g-5p
- hsa-miR-1-3p
- hsa-miR-100-5p
- hsa-miR-101-3p
- hsa-miR-10a-5p
- hsa-miR-10b-5p
- hsa-miR-122-5p
- hsa-miR-124-3p
- hsa-miR-125a-5p
- hsa-miR-125b-5p
- hsa-miR-128-3p
- hsa-miR-1296-5p
- hsa-miR-1301-3p
- hsa-miR-132-3p
- hsa-miR-133a-3p
- hsa-miR-141-3p
- hsa-miR-142-3p
- hsa-miR-143-3p
- hsa-miR-146a-5p
- hsa-miR-146b-5p
- hsa-miR-148b-3p
- hsa-miR-149-3p
- hsa-miR-149-5p
- hsa-miR-150-5p
- hsa-miR-155-5p
- hsa-miR-15a-5p
- hsa-miR-16-5p
- hsa-miR-17-5p
- hsa-miR-181a-5p
- hsa-miR-181d-5p
- hsa-miR-183-5p
- hsa-miR-184
- hsa-miR-185-5p
- hsa-miR-186-5p
- hsa-miR-18a-3p
- hsa-miR-18a-5p
- hsa-miR-192-5p
- hsa-miR-193b-3p
- hsa-miR-194-5p
- hsa-miR-195-5p
- hsa-miR-196b-5p
- hsa-miR-19a-3p
- hsa-miR-200c-3p
- hsa-miR-21-5p
- hsa-miR-221-3p
- hsa-miR-222-3p
- hsa-miR-224-5p
- hsa-miR-24-3p
- hsa-miR-26b-5p
- hsa-miR-27a-3p
- hsa-miR-296-3p
- hsa-miR-302a-3p
- hsa-miR-302b-3p
- hsa-miR-302c-3p
- hsa-miR-302d-3p
- hsa-miR-30a-5p
- hsa-miR-30b-5p
- hsa-miR-30c-5p
- hsa-miR-30e-3p
- hsa-mir-31
- hsa-miR-31-3p
- hsa-miR-31-5p
- hsa-miR-320a-3p
- hsa-miR-320c
- hsa-miR-335-5p
- hsa-miR-33a-5p
- hsa-miR-340-5p
- hsa-miR-34a-5p
- hsa-miR-34b-3p
- hsa-miR-372-3p
- hsa-miR-374b-5p
- hsa-miR-375-3p
- hsa-miR-423-3p
- hsa-miR-451a
- hsa-miR-484
- hsa-miR-524-5p
- hsa-miR-615-3p
- hsa-miR-633
- hsa-miR-652-3p
- hsa-miR-708-5p
- hsa-miR-744-5p
- hsa-miR-760
- hsa-miR-877-3p
- hsa-miR-9-5p
- hsa-miR-92a-3p
- hsa-miR-92b-3p
- hsa-miR-93-3p
- hsa-miR-98-5p
